# PMC6719800-NIHMS1538149-supplement-2.xlsx-A GSK-LSD1 UP GENES-GeneName

Organism: Homo sapiens
Source: Enrichr library Rummagene signatures
Set type: gene sets mined from supplementary tables of open-access papers
Resource: https://rummagene.com/

Labelled up (863):
AACS, ABCA12, ABCA2, ABCA3, ABCC3, ABCG1, ABHD17C, ABHD4, ABLIM1, ABLIM2, ABRACL, ACADSB, ACBD4, ACP5, ACP6, ACSL1, ADAM15, ADAMTS17, ADAMTSL4, ADAP1, ADAP2, ADCK2, ADD2, ADGRE2, ADGRE5,
ADGRF4, ADGRG1, ADGRL1, ADRB2, AFAP1L2, AFDN, AGAP1, AGAP2, AGPAT3, AHNAK2, AIF1L, AIFM2, AKNA, AKTIP, ALDH1A3, ALDH3B2, ALDH4A1, ALOX12B, AMOT, ANKRD22, ANKRD65, ANO1, AP1S3, APOBEC3B, APOBEC3D,
APOBEC3F, APOBEC3G, APOBEC3H, AQP3, AQP9, ARFGEF3, ARHGAP27, ARHGAP45, ARHGEF10, ARHGEF10L, ARHGEF16, ARHGEF37, ARHGEF4, ARL4A, ARL8A, ARRB2, ARRDC1, ARRDC4, ARVCF, ASPNAT, ASRGL1, ASS1, ATG16L2, ATG4D, ATP2C2,
ATP6V0A1, ATP6V0C, ATP6V0E2, ATP8B1, ATP8B3, ATP9A, B3GNT3, B4GALNT2, B4GALNT3, B4GAT1, BAG1, BAG2, BARX2, BBOX1, BCAM, BDH1, BEX1, BEX2, BICD2, BICDL2, BID, BIRC3, BLTP3A, BMP8A, BMP8B,
BNIP3L, BNIPL, BSPRY, BUB1B-PAK6, C1GALT1C1, C1QTNF6, C2CD2L, CA10, CA2, CADM4, CALB2, CALML3, CAMK2B, CAMKK1, CAMSAP1, CAPN12, CAPN8, CARD11, CARHSP1, CASTOR1, CASZ1, CAVIN2, CBX6, CBX7, CCDC88B,
CCDC88C, CCNA1, CCND1, CCNJL, CD24, CD82, CDH2, CDK5R1, CDSN, CEBPA, CELF2, CELSR1, CELSR2, CEMIP, CENPV, CERS4, CFD, CGN, CHMP4C, CHRNB1, CHST5, CHST6, CIAO2B, CIDEA, CKB,
CLDN1, CLDN4, CLDN7, CLIP2, CLSTN3, CLTB, CLU, CMTM4, CNKSR2, CNNM3, CNPPD1, COBL, COCH, COL18A1, COL4A3, COL4A4, COL8A2, COQ9, CORO2B, CPNE7, CPVL, CRACR2B, CRAT, CRB3, CRCT1,
CREG1, CRISPLD2, CRTC1, CRYBG2, CSPG5, CST3, CST6, CSTB, CTC1, CTNNBIP1, CTSD, CWH43, CXADR, CXCL16, CXCR2, CYB5A, CYB5R5, CYFIP2, CYP24A1, CYSTM1, DAG1, DBNDD1, DCDC2, DDAH1, DEAF1,
DENND11, DENND1C, DENND3, DHRS3, DLG3, DMTN, DNAJA4, DNAJC6, DNER, DOCK9, DOP1B, DSG1, DUOXA1, DUSP10, DUSP6, E2F2, E2F5, EFCAB12, EFNA3, EIF4E3, ELFN2, ELOVL7, EMC10, EML5, EML6,
ENO2, ENPP4, ENSA, ENTPD2, ENTPD3, ENTPD6, EOMES, EPAS1, EPB41L4A, EPCAM, EPHB2, EPHX3, EPN3, EPPK1, EPS8, EPS8L1, EPS8L2, ERBB3, EREG, ERICH5, ERMP1, ESPN, ESRP2, EVPL, EXOC3,
EXOC6, FA2H, FAAH, FADS3, FAM110C, FAM221A, FARP1, FBLN2, FBXL16, FBXO25, FCGRT, FGF11, FGF2, FGFBP3, FHOD3, FIG4, FLNB, FLNC, FLOT2, FMNL1, FN3K, FNBP1L, FOXA2, FOXE1, FOXQ1,
FRY, FUT2, FUT2BP, FUT4, FXR2, FXYD3, FYCO1, FZD5, GAB2, GAB4, GAD1, GATM, GCA, GCH1, GCHFR, GDPGP1, GGT1, GGT2P, GGT3P, GGT6, GGTLC1, GGTLC2, GGTLC3, GIT1, GJB4,
GKAP1, GLB1L2, GLDC, GLRB, GLS2, GNE, GOLGA7B, GOLPH3L, GOLT1A, GPD1L, GPI, GPM6B, GPR160, GPR37, GPRC5A, GPX2, GRAMD2A, GRB7, GRHL1, GRHL2, GRHL3, GRTP1, GSAP, GSDMA, GSE1,
GSR, GSTP1, GUCY1A1, HAGH, HAP1, HAS3, HCAR2, HCAR3, HDDC3, HES2, HES5, HES6, HES7, HK2, HOOK1, HPCAL1, HR, HSD17B8, HSD3B7, HSH2D, HSPA2, HSPA4L, HSPB1, HTR1D, ICA1,
ICAM1, ID1, ID3, IDS, IFITM2, IFITM3, IGFBP2, IGFBP3, IGSF3, IGSF9, IGSF9B, IL18, IL1B, IL1R2, IL1RN, IL36G, IL36RN, ILDR1, IMPA1, IMPA2, IQANK1, IRF5, IRF6, ISYNA1, ITGBL1,
IVD, IVL, JADE1, JMJD7, JTB, JUP, KCNH3, KCNJ11, KCNN4, KCNQ4, KHK, KIAA1671, KIAA1958, KIF13B, KIFC2, KIT, KLF4, KLHL2, KLHL26, KLHL36, KLK10, KLK11, KLK13, KLK6, KLK7,
KLK8, KLK9, KLRG2, KRT17, KRT18, KRT24, KRT6A, KRT6B, KRT6C, KRT75, KRT8, KRT80, KRTDAP, KSR2, KYAT1, LAMP3, LARGE2, LARP1B, LAT2, LCN2, LGALS9, LGALS9B, LGALS9C, LIF, LIPG,
LLGL2, LMO7, LMTK2, LNX1, LOXL1, LRATD1, LRRC20, LRRC4, LRRC8A, LRRC8B, LTBP2, LTBP3, LURAP1L, LY6D, LYPD3, MAB21L4, MACC1, MAFB, MAML3, MAN2A2, MANSC1, MAP1B, MAP1S, MAP2, MAP7D2,
MAPK13, MARCHF2, MARCHF9, MARVELD3, MBP, MCTP1, ME2, MEIOB, MEIOC, METRNL, MFSD6, MGAT4A, MGST1, MICA, MICB, MIF4GD, MINDY1, MIOS, MISP, MKNK1, MMP11, MMP15, MNMIP1, MOAP1, MOB3C,
MOCOS, MTARC1, MUC1, MXD1, MYCBPAP, MYD88, MYO5B, MYO5C, NADSYN1, NALCN, NBEAL2, NCCRP1, NDE1, NEBL, NECTIN4, NEFH, NEIL1, NET1, NEURL1B, NFASC, NFATC2, NFKBIZ, NGFR, NIBAN1, NIPA1,
NIPAL4, NIPSNAP1, NLRP10, NLRP2, NLRP7, NLRX1, NMNAT3, NMU, NOS1, NOTCH3, NOXA1, NPDC1, NPNT, NPTX1, NR4A1, NRARP, NRK, NRXN3, NSUN7, NT5DC3, NUP210, NWD1, OCLN, ODC1, OSBPL2,
OVOL2, OXTR, P2RY2, P4HTM, PACS2, PACSIN1, PADI1, PADI2, PADI3, PAK6, PALD1, PARD3B, PARD6A, PARM1, PCBD1, PCCB, PCDH1, PCGF5, PCSK6, PDGFB, PDRG1, PGAM5, PGPEP1, PHF10, PICK1,
PIM1, PIP4P1, PKN1, PKP1, PLA2G3, PLA2G4D, PLA2G4E, PLA2G4F, PLAAT3, PLAT, PLAUR, PLB1, PLD6, PLEKHA7, PLEKHB1, PLEKHG6, PLEKHH1, PLLP, PLPP2, PLS1, PNMA2, PNMA8A, PNP, PODXL, PODXL2,
POLL, POLR1B, PPFIBP2, PPL, PPP1R9A, PPP2R2C, PRDX3, PRDX5, PRODH, PROM2, PRPS1, PRR15, PRR36, PRSS1, PRSS16, PRSS2, PRSS22, PRSS3, PRSS3P2, PRXL2A, PSD4, PTGES, PTHLH, PTK6, PTTG1,
PTTG2, PTTG3P, PXYLP1, PYGB, QPCT, RAB11FIP1, RAB17, RAB19, RAB25, RAB36, RAB3B, RAB3D, RAB3IP, RABGGTA, RALGAPA2, RALGPS1, RANGAP1, RAPGEF5, RAPGEFL1, RASEF, RASSF10, RASSF5, RBM47, RBP7, REEP1,
REEP2, REEP6, REPIN1, RETREG1, RGS16, RHCG, RHOF, RHOV, RHPN1, RHPN2, RHPN2P1, RINL, RIPK3, RMND5B, RNF166, RNF182, RNF208, RNFT2, RPAIN, RPS6KA2, RPS6KL1, RRAD, RTKN2, RTN3, RWDD2A,
SAA1, SAA2, SACK1C, SALL2, SAMD10, SAMD12, SAPCD2, SARM1, SATB1, SBK1, SCAMP2, SCCPDH, SCEL, SCG5, SCN9A, SCNN1A, SEC11C, SECTM1, SEMA3A, SEMA3B, SEMA4A, SEMA4D, SEPTIN9, SERAC1, SERPINB1,
SERPINB2, SERPINB8, SERPINB9, SERTAD4, SGPP2, SH2D4A, SH3BGRL2, SH3GLB2, SH3YL1, SHANK2, SHC4, SIGIRR, SLAIN1, SLC10A6, SLC15A1, SLC17A5, SLC20A1, SLC20A2, SLC22A23, SLC25A19, SLC25A23, SLC25A4, SLC27A2, SLC29A2, SLC2A1,
SLC31A2, SLC43A3, SLC44A2, SLC44A3, SLC44A4, SLC45A4, SLC46A1, SLC46A3, SLC48A1, SLC4A11, SLC6A11, SLC6A14, SLC7A4, SLC9A7, SLCO4A1, SLFN11, SLFN13, SLPI, SMDT1, SMIM3, SMOC1, SMPDL3B, SNAI2, SORBS2, SORT1,
SOWAHB, SOX6, SOX7, SPINT2, SPNS2, SPRR1A, SPRR1B, SPRR2A, SPRR2B, SPRR2D, SPRR2E, SPRR2F, SPRR2G, SPRY1, SPTAN1, SPTBN2, SQOR, SRC, SRPX2, ST14, STAMBPL1, STAP2, STAU2, STC2, STOM,
STRBP, STXBP1, SULT1A1, SULT1A2, SULT1A3, SULT1A4, SULT2B1, SUMF1, SVIL, SVIP, SYK, SYNGR2, SYNM, SYT8, TACSTD2, TBC1D30, TBC1D4, TBC1D8, TCEA3, TDRD7, TDRKH, TDRP, TEC, TFAP2C, TFCP2L1,
TFRC, TGFBRAP1, TGM1, THBD, THEM6, TJP3, TLCD4, TLL2, TM4SF1, TM7SF2, TM7SF3, TMC4, TMC5, TMCC3, TMED4, TMEM106C, TMEM125, TMEM139, TMEM14A, TMEM170B, TMEM229B, TMEM265, TMEM45B, TMEM62, TMEM63A,
TMEM79, TMEM86A, TMPRSS11E, TMPRSS13, TMPRSS4, TMTC1, TNFAIP2, TNS4, TPD52, TPM1, TPPP, TPRN, TRAP1, TRAPPC9, TRIM29, TRNP1, TRPT1, TRPV3, TSPAN1, TSPAN15, TSPYL5, TST, TSTD1, TTC39A, TTC9,
TUBA4A, TUFM, TXNIP, UCHL1, UGCG, ULK3, UNC13B, UNC5B, UPK1B, UPK2, UPP1, USP2, VAMP2, VAV1, VGLL1, VIM, VSIG10, VSIR, VWA2, VWA5A, WDR35, WDTC1, WFDC5, WNK2, WNT7B,
WRAP73, XDH, YIPF6, ZBTB48, ZBTB7B, ZDHHC2, ZDHHC21, ZDHHC23, ZEB1, ZFHX2, ZMIZ2, ZNF185, ZNF48

Study: PMC6719800
